negative regulation of retinoic acid biosynthetic process
Bos taurus, Gene Ontology annotations

Any process that stops, prevents or reduces the frequency, rate or extent of retinoic acid biosynthetic process.

Identifier: GO:1900053
Synonyms: down regulation of retinoic acid anabolic process; down-regulation of retinoic acid anabolic process; downregulation of retinoic acid anabolic process; inhibition of retinoic acid anabolic process; negative regulation of retinoic acid anabolic process
Parent terms: is a negative regulation of hormone metabolic process; is a negative regulation of isoprenoid metabolic process; is a negative regulation of vitamin metabolic process; is a negative regulation of lipid biosynthetic process; is a regulation of retinoic acid biosynthetic process
Regulates: negatively regulates retinoic acid biosynthetic process
Aspect: biological process
Evidence codes: IEA electronic annotation

Genes annotated directly (1):
- PRMT3 (protein arginine methyltransferase 3): involved in, IEA
